Decreased Cardiac Output MP:0003393
Mus musculus, Enrichr library MGI Mammalian Phenotype Level 4 2024

Set type: genes associated with a phenotype
Resource: http://www.informatics.jax.org/

Genes (33):
- Arsb (arylsulfatase B)
- Mrgprd (MAS-related GPR, member D)
- Asxl3 (ASXL transcriptional regulator 3)
- Mapk1 (mitogen-activated protein kinase 1)
- Gjc1 (gap junction protein, gamma 1)
- Ddah1 (dimethylarginine dimethylaminohydrolase 1)
- Ppp1r13l (protein phosphatase 1, regulatory subunit 13 like)
- Cela2a (chymotrypsin-like elastase family, member 2A)
- Nr1d1 (nuclear receptor subfamily 1, group D, member 1)
- Golt1b (golgi transport 1B)
- Idua (iduronidase, alpha-L)
- Xrcc5 (X-ray repair complementing 5)
- Myh6 (myosin, heavy polypeptide 6, cardiac muscle, alpha)
- Tnf (tumor necrosis factor)
- Ppargc1a (peroxisome proliferative activated receptor, gamma, coactivator 1 alpha)
- Lrig3 (leucine-rich repeats and immunoglobulin-like domains 3)
- Synm (synemin, intermediate filament protein)
- Hcn1 (hyperpolarization activated cyclic nucleotide gated potassium channel 1)
- Zdhhc16 (zinc finger, DHHC domain containing 16)
- Pdlim3 (PDZ and LIM domain 3)
- Nppa (natriuretic peptide type A)
- Alpk3 (alpha-kinase 3)
- Col11a2 (collagen, type XI, alpha 2)
- Aars1 (alanyl-tRNA synthetase 1)
- Prkg1 (protein kinase, cGMP-dependent, type I)
- Ap4e1 (adaptor-related protein complex AP-4, epsilon 1)
- Nrg1 (neuregulin 1)
- Mdc1 (mediator of DNA damage checkpoint 1)
- Klk1 (kallikrein 1)
- Lepr (leptin receptor)
- Dmd (dystrophin, muscular dystrophy)
- Tph1 (tryptophan hydroxylase 1)
- Rxra (retinoid X receptor alpha)
